Organism: Gallus gallus
Source: Gene Ontology annotations
Aspect: biological process
Evidence codes: IEA electronic annotation

Genes annotated directly (1):
- ALB (albumin): involved in, IEA

GO term: bilirubin transport
The directed movement of bilirubin into, out of or within a cell, or between cells, by means of some agent such as a transporter or pore.
Identifier: GO:0015723
Parent terms: is a dicarboxylic acid transport; is a nitrogen compound transport
